microRNA set: behavioral response to formalin induced pain (GO:0061368)
Species: Mus musculus
Database: miEAA, GO Annotations indirect mature

microRNAs (8):
mmu-miR-181a-5p, mmu-miR-185-5p, mmu-miR-19b-3p, mmu-miR-3473a, mmu-miR-34b-5p, mmu-miR-5123, mmu-miR-882, mmu-miR-9-5p
